Relations of Homo sapiens MYO1A in curated interaction databases, through Pathway Commons

MYO1A interacts with ACTG1 (HPRD) [PMID 11474115]; ANLN (BioGRID) [PMID 31586073]; AURKB (BioGRID) [PMID 31586073]; CD247 (IntAct) [PMID 24502978]; CFTR (IntAct/BioGRID) [PMID 26618866]; CNN1 (BioGRID) [PMID 2161834]; CUL1 (IntAct/BioGRID) [PMID 21145461]; ECT2 (BioGRID) [PMID 31586073]; FBXO25 (BioGRID) [PMID 20473970]; FOXQ1 (IntAct/BioGRID) [PMID 25609649]; GRB2 (IntAct) [PMID 12577067]; HNF4A (BIND) [PMID 14988562]; KIF14 (BioGRID) [PMID 31586073]; KIF1C (IntAct/BioGRID) [PMID 26496610]; KIF20A (BioGRID) [PMID 31586073]; KIF23 (BioGRID) [PMID 31586073]; MAP3K3 (IntAct) [PMID 14743216]; NEK6 (IntAct) [PMID 17353931]; PHLDA3 (IntAct) [PMID 17353931]; PLEKHA4 (BioGRID) [PMID 31091453]; TFCP2 (BioGRID) [PMID 31501420]; USP20 (IntAct/BioGRID) [PMID 19615732]; YAP1 (BioGRID) [PMID 31501420].